Organism: Mus musculus
Source: miEAA, GO Annotations indirect mature

microRNAs (1):
mmu-miR-324-3p

microRNA set: pyrimidine nucleotide-sugar transmembrane transport (GO:0090481)
